Human betaherpesvirus 5 membrane protein US17 (gene: US17)
Homo sapiens, Enrichr library Virus-Host PPI P-HIPSTer 2020

Set type: human proteins that interact, or are predicted to interact, with a virus or viral protein
Resource: http://phipster.org/

Genes (15):
- APP (amyloid beta precursor protein)
- BAG3 (BAG cochaperone 3)
- EZR (ezrin)
- GRB2 (growth factor receptor bound protein 2)
- SFN (stratifin)
- SRC (SRC proto-oncogene, non-receptor tyrosine kinase)
- STAT1 (signal transducer and activator of transcription 1)
- STAT3 (signal transducer and activator of transcription 3)
- UBC (ubiquitin C)
- YWHAB (tyrosine 3-monooxygenase/tryptophan 5-monooxygenase activation protein beta)
- YWHAE (tyrosine 3-monooxygenase/tryptophan 5-monooxygenase activation protein epsilon)
- YWHAG (tyrosine 3-monooxygenase/tryptophan 5-monooxygenase activation protein gamma)
- YWHAH (tyrosine 3-monooxygenase/tryptophan 5-monooxygenase activation protein eta)
- YWHAQ (tyrosine 3-monooxygenase/tryptophan 5-monooxygenase activation protein theta)
- YWHAZ (tyrosine 3-monooxygenase/tryptophan 5-monooxygenase activation protein zeta)
